Disease: nephrotic syndrome type 13
Species: Saccharomyces cerevisiae S288C
Database: Alliance of Genome Resources disease annotations
Description: A familial nephrotic syndrome characterized by early onset of steroid-resistant nephrotic syndrome and focal segmental glomerulosclerosis that has material basis in homozygous mutation in the NUP205 gene on chromosome 7q33.
Identifier: DOID:0080381
Synonyms: NPHS13; NUP205-RELATED CONDITION
Parent terms: is a autosomal recessive disease; is a familial nephrotic syndrome
Evidence codes: IEA electronic annotation

Associated genes (1):
- NUP192 (Nup192p): implicated via orthology, IEA based on NUP205 (Hsa)
